Organism: Xenopus tropicalis
Source: Alliance of Genome Resources disease annotations
Evidence codes: IEA electronic annotation

Associated genes (1):
- stk11 (serine/threonine kinase 11): implicated via orthology, IEA based on STK11 (Hsa)

Disease: cervical mucinous adenocarcinoma
A cervical adenocarcinoma that derives from mucin producing epithelial cells.
Identifier: DOID:3701
Parent terms: is a mucinous adenocarcinoma; is a cervical adenocarcinoma
